PMC5078968-13073 2016 364 MOESM1 ESM.docx-2-ABL1 ABL1
Homo sapiens, Enrichr library Rummagene kinases

Study: PMC5078968
Set type: gene sets mined from supplementary tables of open-access papers
Resource: https://rummagene.com/

Genes (12):
- ATM (ATM serine/threonine kinase)
- CSF1R (colony stimulating factor 1 receptor)
- ERBB4 (erb-b2 receptor tyrosine kinase 4)
- FGFR2 (fibroblast growth factor receptor 2)
- GNAS (GNAS complex locus)
- IDH1 (isocitrate dehydrogenase (NADP(+)) 1)
- KDR (kinase insert domain receptor)
- MLH1 (mutL homolog 1)
- NRAS (NRAS proto-oncogene, GTPase)
- PTPN11 (protein tyrosine phosphatase non-receptor type 11)
- SMARCB1 (SWI/SNF related BAF chromatin remodeling complex subunit B1)
- TP53 (tumor protein p53)
